Gene list: GOMF_TRANSFERASE_ACTIVITY_TRANSFERRING_ONE_CARBON_GROUPS
Species: Homo sapiens
Database: MSigDB 2026.2.Hs, GO molecular function
Description: transferase activity, transferring one-carbon groups
Exact source: GO:0016741

Members (203):
ALKBH8 AMT ANTKMT AS3MT ASH1L ASMT ASMTL ATIC ATPSCKMT BCDIN3D BHMT BHMT2 BUD23 CAD CAMKMT CARM1 CARNMT1 CMTR1 CMTR2 COMT COMTD1 COQ3 COQ5 CSKMT DCPH1
DIMT1 DNMT1 DNMT3A DNMT3B DOT1L DPH5 EEF1AKMT1 EEF1AKMT2 EEF1AKMT3 EEF1AKMT4 EEF2KMT EHMT1 EHMT2 EMG1 ETFBKMT EZH1 EZH2 FAM86B1 FAM86B2 FBL FBLL1 FBXO11 FDXACB1 FTCD FTSJ1
FTSJ3 GAMT GART GATM GNMT HEMK1 HEMK2 HENMT1 HNMT HPD ICMT INMT JARID2 KDM6B KMT2A KMT2B KMT2C KMT2D KMT5A KMT5B KMT5C LCMT1 LCMT2 MECOM MEPCE
METTL1 METTL13 METTL14 METTL15 METTL15P1 METTL16 METTL18 METTL21A METTL21C METTL21EP METTL22 METTL23 METTL25B METTL2A METTL2B METTL3 METTL4 METTL5 METTL6 METTL8 METTL9 MGMT MRM1 MRM2 MRM3
MTFMT MTR NDUFAF5 NDUFAF7 NNMT NOP2 NSD1 NSD2 NSD3 NSUN2 NSUN3 NSUN4 NSUN5 NSUN5P1 NSUN5P2 NSUN6 NSUN7 NTMT1 NTMT2 OTC PCIF1 PCMT1 PCMTD1 PCMTD2 PEMT
PNMT PRDM13 PRDM16 PRDM2 PRDM6 PRDM7 PRDM8 PRDM9 PRMT1 PRMT2 PRMT3 PRMT5 PRMT6 PRMT7 PRMT8 PRMT9 RNMT RRP8 SAMTOR SETBP1 SETD1A SETD1B SETD2 SETD3 SETD4
SETD5 SETD6 SETD7 SETD9 SETDB1 SETDB2 SETMAR SHMT1 SHMT2 SIRT7 SMYD1 SMYD2 SMYD3 SMYD4 SMYD5 SPOUT1 SUV39H1 SUV39H2 TARBP1 TFB1M TFB2M TGS1 THUMPD2 THUMPD3 TMT1A
TMT1B TP53BP1 TPMT TRDMT1 TRMO TRMT1 TRMT10A TRMT10B TRMT10C TRMT11 TRMT112 TRMT13 TRMT1L TRMT2A TRMT2B TRMT44 TRMT5 TRMT61A TRMT61B TRMT9B TSLIG3A TSLIG3B TYMS TYW2 TYW3
VCPKMT WDR5 ZCCHC4
